Compound: ATACIGUAT
Species: Homo sapiens
Database: DGIdb

Targets (5):
- GUCY1A1 (guanylate cyclase 1 soluble subunit alpha 1): activator; ChEMBL
- GUCY1A2 (guanylate cyclase 1 soluble subunit alpha 2): activator; ChEMBL
- GUCY1B1 (guanylate cyclase 1 soluble subunit beta 1): activator; ChEMBL
- GUCY1B2 (guanylate cyclase 1 soluble subunit beta 2 (pseudogene)): activator; ChEMBL
- NPR1 (natriuretic peptide receptor 1): TTD
